Organism: Mus musculus
Source: miEAA, GO Annotations indirect mature

microRNAs (7):
mmu-miR-185-5p mmu-miR-3473a mmu-miR-882 mmu-miR-20a-5p mmu-miR-1943-5p mmu-miR-17-5p mmu-miR-31-5p

microRNA set: white fat cell proliferation (GO:0070343)
